# CENPBD1 (CENPB DNA-binding domain containing 1, pseudogene)

Organism: Homo sapiens
Source: ChEA3 tissue library, all tissues
Content: genes co-expressed with the factor in samples of this tissue

Co-expressed genes (300):
BPTF, ZNF785, PRADC1P1, NSRP1, PUS7L, CDKL2, SENP8, UBA5, TCHHL1, C8orf44, FBXO4, ZNF441, SYNC, PLEKHM3, TMEM216, RP11-805L22.2, TCP1, APOL5, FAM161B, NSUN6, IL33R, RP11-20I20.1, BP-21201H5.1, TMEM265, HMGCR,
MTFMT, CATIP, TBXA2R, ZNF90, TCF23, DCAF13P3, HNRNPLP1, MINDY2, RP11-236F9.2, MRLN, TRIM73, CTB-167G5.6, C1orf167, TULP2, DPF2, ZNF200, AAMDC, CATSPERG, SLC14A2, CYSLTR2, SPATA33, CEACAM22P, ZNF554, UBE2L2, P2RX5-TAX1BP3,
RPL29P2, RP11-339B9.1, RP11-74M13.4, YAF2, KB-1562D12.2, ADAM29, ZNF576, RNF113B, RP1-283E3.4, DEFB109D, ZKSCAN5, RP11-514P8.7, PHETA1, CICP27, SEC61A2, DASS-23B5.1, C2orf92, IL24, SCG2, FAM221A, AKIP1, GCNT2, AC025335.1, AC118758.1, MTND4P30,
DHFR2, DPP10, RP11-1217F2.22, RP11-90H3.1, Z83313.1, CTC-281F24.3, RPS6KL1, EAPP, BAG5, HSPB9, RP4-809F18.1, DUSP19, AC156455.2, RNASEK-C17orf49, WASHC2FP, TMEM213, TMED4, FAM110B, OPRD1, DPH6, ZNF891, CFAP36, NDE1P2, VPS33B, IDO2,
TMEM134, BRD3OS, AC016708.2, ADRA1A, RP11-460G11.2, LRRN2, HMGXB4, SYNJ2BP-COX16, RHBG, PHKG1, TRIM13, NSA2, RPL10AP5, LDHBP1, RP11-226L15.1, RP11-30K9.1, ZBTB8B, TSLIG3C, FER1L5, HMGB1P8, TRIM53BP, MTNAP1, BAGE5, CDC40, RP11-486A14.1,
ADAMTS4, KCTD19, RIMS2, RP11-51L5.7, LINC00674, CCDC27, SNU13, ZNF99, PRKRA, MRPS33, RP11-617J18.1, TMEM105, MAP7D3, CMB9-22P13.1, BMS1P1, GABARAP, RP11-435I10.4, ZBTB8A, RPL21P38, NUGGC, DYDC1, TMEM60, ZNF665, PTCHD3P1, PDZD7,
NFU1, GSTA4, AP006285.1, AP006285.2, SLC25A51, ADAM5, CATSPER2, RP11-307A17.2, HOPX, TIMCC, RP11-730A19.5, NBEA, ZNF793, RP11-270M14.1, PAFAH1B3, PAAF1, LRRC49, TANGO6, C1orf56, SPTLC1P1, RHOT1P3, SCAMP1, RP11-505K9.4, KCNA7, RP11-365F18.3,
ZFP92, GUSBP3, RSPH3, CICP16, OBP2B, SLC25A16, CCT7P1, RP1L1, AFMID, DNAAF6, SOX4, RP11-368M16.3, UBE2Q2P2, PRXL2C, DOCK8-AS1, PKD1L2, GS1-124K5.2, RP11-343C2.9, TPM4P1, CTD-2542C24.2, ODAPH, XAGE2, RP11-173A6.2, KIAA1210, RP11-1109M24.14,
HCAR1, RPL21P3, PTCD1, RP11-611O2.3, DCP1A, ZNF839, RP1-7G5.5, ZFP14, ASCC1, TCAM1P, ATP6AP1L, SNTG1, RUNDC1, TCTN2, CERS5, ZNF713, CCDC200, HAP1, ATP1A4, CPT2, GUSBP5, TRIM72, NOL12, CA6, CRPPA,
C17orf75, TAS2R4, RP11-15G8.1, POLN, NTAN1P2, MORN3, PDXDC2P, COA3, C16orf95, COX7A2, AC004953.1, MPLKIP, HYPK, PRSS27, ATP6V1F, DGUOK, XKR4, FTLP10, PRKN, RP11-515E23.1, RP11-113C12.4, UEVLD, REDIC1, GRAMD4P3, LA16C-431H6.6,
TRAPPC2, TATDN2P3, PCNPP3, PAQR7, ACYP2, C12orf60, DDX25, NUDT6, SKP1, SNX18P3, THAP6, CCNB3P1, C2orf81, HELQ, RP11-319C21.1, VMA22, NALCN, SLC19A4P, GEMIN6, SHE, TMEM41A, RADX, IMMP1L, DBF4, PNPO,
CTD-2510F5.6, RP11-106M3.2, C5AR2, HACE1, AC009967.3, PCDHGA5, SCAI, MED18, RAD51C, IRAK1BP1, EXO5, HTR3E, PNPLA1, ZNF90P3, FOXL2NB, RP11-2I17.1, RP11-720N19.1, ATP8B3, SCG3, TM4SF4, ZNF556, RP11-123K3.4, APOLD1, MARVELD2, HTR1D
